Relations of Homo sapiens TRIM50 in curated interaction databases, through Pathway Commons

TRIM50 interacts with AIMP1 (BioGRID) [PMID 28431233]; AIMP2 (BioGRID) [PMID 28431233]; APOBEC3B (BioGRID) [PMID 28431233]; AQR (BioGRID) [PMID 28431233]; ARHGAP45 (IntAct/BioGRID) [PMID 32296183]; ATF1 (BioGRID) [PMID 28431233]; ATXN2 (BioGRID) [PMID 28431233]; ATXN2L (BioGRID) [PMID 28431233]; BECN1 (BioGRID) [PMID 29604308]; BRCC3 (BioGRID) [PMID 36178239]; C1QBP (BioGRID) [PMID 28431233]; CDK18 (IntAct/BioGRID) [PMID 32296183]; CELF1 (BioGRID) [PMID 28431233]; CELF2 (BioGRID) [PMID 28431233]; CLK2 (IntAct/BioGRID) [PMID 32296183]; CPSF1 (BioGRID) [PMID 28431233]; CPSF7 (BioGRID) [PMID 28431233]; DARS1 (BioGRID) [PMID 28431233]; DDX1 (BioGRID) [PMID 28431233]; DDX21 (BioGRID) [PMID 28431233]; DDX23 (BioGRID) [PMID 28431233]; DDX3X (BioGRID) [PMID 28431233]; DDX3Y (BioGRID) [PMID 28431233]; DHX36 (BioGRID) [PMID 28431233]; DHX37 (BioGRID) [PMID 28431233].
TRIM50 interacts with EFHC2 (IntAct/BioGRID) [PMID 32296183]; EIF2AK2 (BioGRID) [PMID 28431233]; EPM2AIP1 (IntAct/BioGRID) [PMID 32296183]; EPRS1 (BioGRID) [PMID 28431233]; ESRP1 (BioGRID) [PMID 28431233]; FAM221B (IntAct/BioGRID) [PMID 32296183]; FAM98A (BioGRID) [PMID 28431233]; FBXO6 (BioGRID) [PMID 22268729]; FUS (BioGRID) [PMID 28431233]; G3BP2 (BioGRID) [PMID 28431233]; GCC1 (IntAct/BioGRID) [PMID 32296183]; HDAC6 (BioGRID) [PMID 22792322, 24308962]; HNRNPA0 (BioGRID) [PMID 28431233]; HNRNPA1 (BioGRID) [PMID 28431233]; HNRNPA2B1 (BioGRID) [PMID 28431233]; HNRNPA3 (BioGRID) [PMID 28431233]; HNRNPF (BioGRID) [PMID 28431233]; HNRNPH1 (BioGRID) [PMID 28431233]; HNRNPH2 (BioGRID) [PMID 28431233]; HNRNPH3 (BioGRID) [PMID 28431233]; HNRNPK (BioGRID) [PMID 28431233]; HNRNPL (BioGRID) [PMID 28431233]; HNRNPM (BioGRID) [PMID 28431233]; HNRNPR (BioGRID) [PMID 28431233]; IARS1 (BioGRID) [PMID 28431233].
TRIM50 interacts with IGF2BP1 (BioGRID) [PMID 28431233]; IGF2BP2 (BioGRID) [PMID 28431233]; IGF2BP3 (BioGRID) [PMID 28431233]; IQUB (IntAct/BioGRID) [PMID 32296183]; KARS1 (BioGRID) [PMID 28431233]; KLHL2 (IntAct/BioGRID) [PMID 32296183]; KNOP1 (BioGRID) [PMID 28431233]; L3MBTL2 (IntAct/BioGRID) [PMID 32296183]; LARP7 (BioGRID) [PMID 28431233]; LARS1 (BioGRID) [PMID 28431233]; LIN28A (BioGRID) [PMID 28431233]; LIN28B (BioGRID) [PMID 28431233]; LNX1 (IntAct/BioGRID) [PMID 32296183]; LRPPRC (BioGRID) [PMID 28431233]; MARS1 (BioGRID) [PMID 28431233]; MATR3 (BioGRID) [PMID 28431233]; MEOX2 (BioGRID) [PMID 32296183]; MSI2 (BioGRID) [PMID 28431233]; NEK7 (BioGRID) [PMID 36178239]; NLRP3 (BioGRID) [PMID 36178239]; NOD2 (IntAct) [PMID 22829933]; NOL6 (BioGRID) [PMID 28431233]; NONO (BioGRID) [PMID 28431233]; NUFIP2 (BioGRID) [PMID 28431233]; PDCD11 (BioGRID) [PMID 28431233].
TRIM50 interacts with PIAS2 (IntAct/BioGRID) [PMID 32296183]; PLA2G6 (IntAct/BioGRID) [PMID 32296183]; PRNP (BioGRID) [PMID 36543142]; PTBP1 (BioGRID) [PMID 28431233]; PTBP3 (BioGRID) [PMID 28431233]; PUF60 (BioGRID) [PMID 28431233]; PUM1 (BioGRID) [PMID 28431233]; PUM2 (BioGRID) [PMID 28431233]; PURA (BioGRID) [PMID 28431233]; PURB (BioGRID) [PMID 28431233]; QARS1 (BioGRID) [PMID 28431233]; QKI (BioGRID) [PMID 28431233]; RAD23A (IntAct/BioGRID) [PMID 32296183]; RARS1 (BioGRID) [PMID 28431233]; RBFOX2 (BioGRID) [PMID 28431233]; RBM14 (BioGRID) [PMID 28431233]; RBM14-RBM4 (BioGRID) [PMID 28431233]; RBM4 (BioGRID) [PMID 28431233]; RBMS1 (BioGRID) [PMID 28431233]; RBMS2 (BioGRID) [PMID 28431233]; RSPH14 (IntAct/BioGRID) [PMID 32296183]; RTCA (BioGRID) [PMID 28431233]; RTCB (BioGRID) [PMID 28431233]; SART3 (BioGRID) [PMID 28431233]; SF3A1 (BioGRID) [PMID 28431233].
TRIM50 interacts with SF3A3 (BioGRID) [PMID 28431233]; SF3B1 (BioGRID) [PMID 28431233]; SF3B2 (BioGRID) [PMID 28431233]; SF3B3 (BioGRID) [PMID 28431233]; SF3B4 (BioGRID) [PMID 28431233]; SFPQ (BioGRID) [PMID 28431233]; SNAI1 (BioGRID) [PMID 29789583, 34568024]; SPG21 (IntAct/BioGRID) [PMID 32296183]; SPOUT1 (BioGRID) [PMID 28431233]; SQSTM1 (BioGRID) [PMID 22792322]; SRC (BioGRID) [PMID 31176697]; STRBP (BioGRID) [PMID 28431233]; SUGP2 (BioGRID) [PMID 28431233]; SYNCRIP (BioGRID) [PMID 28431233]; TAF15 (BioGRID) [PMID 28431233]; TEPSIN (IntAct/BioGRID) [PMID 32296183]; TNK2 (BioGRID) [PMID 24308962]; TRA2A (BioGRID) [PMID 28431233]; TRA2B (BioGRID) [PMID 28431233]; TRAF2 (IntAct/BioGRID) [PMID 32296183]; TRIM25 (BioGRID) [PMID 28431233]; TRIM27 (IntAct/BioGRID) [PMID 32296183]; TSGA10IP (IntAct/BioGRID) [PMID 32296183]; TSSK3 (IntAct/BioGRID) [PMID 32296183]; TTC3 (BioGRID) [PMID 28431233].
TRIM50 interacts with TULP3 (BioGRID) [PMID 33187986]; U2SURP (BioGRID) [PMID 28431233]; UBASH3A (IntAct/BioGRID) [PMID 32296183]; UBE2D1 (IntAct/BioGRID) [PMID 21143188, 31176697, 32296183]; UBE2D2 (IntAct/BioGRID) [PMID 21143188, 32296183]; UBE2D3 (BioGRID) [PMID 21143188]; UBE2D4 (IntAct/BioGRID) [PMID 21143188, 32296183]; UBE2E1 (BioGRID) [PMID 21143188]; UBE2E2 (IntAct/BioGRID) [PMID 21143188, 32296183]; UBE2E3 (IntAct/BioGRID) [PMID 21143188, 32296183]; UBE2K (IntAct/BioGRID) [PMID 32296183]; UBE2N (BioGRID) [PMID 21143188]; UBTD1 (IntAct/BioGRID) [PMID 32296183]; UPF1 (BioGRID) [PMID 28431233]; USP2 (IntAct/BioGRID) [PMID 32296183]; USP36 (BioGRID) [PMID 28431233]; UTP20 (BioGRID) [PMID 28431233]; XAF1 (IntAct/BioGRID) [PMID 32296183]; XRN1 (BioGRID) [PMID 28431233]; YBX1 (BioGRID) [PMID 28431233]; YBX2 (BioGRID) [PMID 28431233]; YBX3 (BioGRID) [PMID 28431233]; ZC3H7A (BioGRID) [PMID 28431233]; ZC3H7B (BioGRID) [PMID 28431233]; ZNF106 (BioGRID) [PMID 28431233].
TRIM50 interacts with ZNF346 (BioGRID) [PMID 28431233]; ZNF438 (IntAct/BioGRID) [PMID 32296183]; ZNF620 (IntAct/BioGRID) [PMID 32296183].